Mast cells, Skin
Homo sapiens, singleCellBase

Papers: A Cancer Cell Program Promotes T Cell Exclusion and Resistance to Checkpoint Blockade | Single-Cell Lymphocyte Heterogeneity in Advanced Cutaneous T-cell Lymphoma Skin Tumors | Transcriptome landscape of myeloid cells in Human skin reveals diversity, rare populations and putative DC progenitors | Genome-wide transcriptome analysis of the STAT6-regulated genes in advanced- stage cutaneous T-cell lymphoma
Tissue: Skin

Markers, PMID 30388455 (2):
ENPP3, KIT

Markers, PMID 31010835 (1):
- TPSAB1 (tryptase alpha/beta 1)

Markers, PMID 31836271 (25):
ANXA1, ARHGAP18, BIRC3, CD69, CTSG, ELF1, FCER1A, FCER1G, FTH1, GATA2, GLUL, HPGD, HPGDS, IL33R, LAPTM5, MS4A2, PLIN2, RGS13, SELENOK, SGK1, SRGN, TPSAB1, TPSB2, TYROBP, VWA5A

Markers, PMID 32438399 (1):
- TBSAB1
